Organism: Saccharomyces cerevisiae S288C
Source: Gene Ontology annotations
Aspect: cellular component
Evidence codes: IBA biological aspect of ancestor; IDA direct assay; IEA electronic annotation; IMP mutant phenotype; IPI physical interaction; TAS traceable author statement

Genes annotated directly (23):
- BUR2 (Bur2p): part of, IPI PMID:10982824; IPI with SGV1 PMID:10982824
- CDC28: part of, IPI PMID:10688190; IPI PMID:10913169; IDA PMID:1849458; IDA PMID:2142620; 3 more
- CKS1: part of, IPI PMID:10688190; IPI PMID:10913169; IDA PMID:2664468; IBA; 1 more
- CLB1 (B-type cyclin CLB1): part of, IDA PMID:1849458; IMP PMID:1849458; IBA
- CLB5 (B-type cyclin CLB5): part of, IPI PMID:8319908; IBA
- CLB6 (B-type cyclin CLB6): part of, IPI PMID:8319908; IBA
- CLG1 (Clg1p): part of, IPI PMID:9032248; IPI with PHO85 PMID:9032248; IBA; IEA
- CLN1 (cyclin CLN1): part of, IPI PMID:10688190; IBA; IEA
- CLN2 (cyclin CLN2): part of, IPI PMID:10913169; IDA PMID:2142620; IBA; IEA
- CLN3 (cyclin CLN3): part of, IPI PMID:10688190; IBA
- CTK1: part of, IEA
- PCL1 (Pcl1p): part of, IPI with PHO85 PMID:7973730; IPI PMID:9032248; IBA; IEA
- PCL10 (Pcl10p): part of, IPI PMID:9584169; IPI with PHO85 PMID:9584169; IBA; IEA
- PCL2 (cyclin PCL2): part of, IPI with PHO85 PMID:7973731; IPI PMID:9032248; IBA; IEA
- PCL5 (Pcl5p): part of, IPI with PHO85 PMID:16611745; IPI PMID:9032248; IBA; IEA
- PCL6 (Pcl6p): part of, TAS PMID:11602261; IPI PMID:9032248; IBA; IEA
- PCL7 (Pcl7p): part of, IPI with PHO85 PMID:16611745; IPI PMID:9032248; IBA; IEA
- PCL8 (Pcl8p): part of, TAS PMID:11602261; IPI PMID:12407105; IBA; IEA
- PCL9 (Pcl9p): part of, IPI PMID:19823668; IPI with PHO85 PMID:9593297; IBA; IEA
- PHO80 (Pho80p): part of, IPI PMID:18042456; IPI with PHO85 PMID:8108735; IBA; IEA
- PHO85: part of, IPI PMID:12407105; IPI with PCL5 PMID:16611745; IPI with PCL7 PMID:16611745; IPI PMID:18042456; 9 more
- SGV1: part of, IPI PMID:10982824; IPI with BUR2 PMID:10982824; IBA; IEA
- SSN3: part of, IBA; IEA

Genes annotated directly: part of, IBA (4):
CLB2 CLB3 CLB4 KDX1

Further genes annotated to more specific terms (16):
- CTK2 (Ctk2p)
- KIN28 (TFIIH complex serine/threonine-protein kinase subunit KIN28)
- TFB6 (TFIIH complex subunit TFB6)
- SSL1 (TFIIH/NER complex subunit SSL1)
- TFB2 (TFIIH/NER complex subunit TFB2)
- TFB1 (TFIIH/NER complex subunit TFB1)
- SSN2 (Ssn2p)
- CTK3 (Ctk3p)
- SSL2 (TFIIH/NER complex ATPase/helicase subunit SSL2)
- CCL1 (TFIIH complex kinase subunit CCL1)
- SRB8 (Srb8p)
- TFB4 (TFIIH/NER complex subunit TFB4)
- RAD3 (TFIIH/NER complex ATP-dependent 5'-3' DNA helicase subunit RAD3)
- TFB3 (TFIIH/NER complex subunit TFB3)
- TFB5 (TFIIH complex subunit TFB5)
- SSN8

GO term: cyclin-dependent protein kinase holoenzyme complex
Cyclin-dependent protein kinases (CDKs) are enzyme complexes that contain a kinase catalytic subunit associated with a regulatory cyclin partner.
Identifier: GO:0000307
Synonyms: CDK holoenzyme
Parent terms: is a serine/threonine protein kinase complex
Child terms with annotated genes: nuclear cyclin-dependent protein kinase holoenzyme complex (19); Pho85-Pho80 CDK-cyclin complex (2)
